# FG syndrome 4

Organism: Homo sapiens
Source: GenCC gene-disease validity submissions

Genes (1):
- CASK (calcium/calmodulin dependent serine protein kinase): definitive (x-linked, Ambry Genetics); strong (x-linked, Labcorp Genetics (formerly Invitae)) PMID:19377476 PMID:20029458; definitive (x-linked, G2P) PMID:19165920 PMID:19200522

Identifier: MONDO:0010318
